Organism: Homo sapiens
Source: CellMarker 2.0
Tissue: Blood
Condition: Chronic lymphocytic leukemia

Marker genes (4):
- CD38 (CD38 molecule): experiment (PMID 32047037)
- CD40LG (CD40 ligand): experiment (PMID 32047037)
- FCER2 (Fc epsilon receptor II): reported as CD23; experiment (PMID 32047037)
- IgD: experiment (PMID 32047037)

Cell type: Mature naive B cell, Blood, Chronic lymphocytic leukemia
Cell Ontology: CL:0000788
Papers: IGLV3-21 * 01 is an inherited risk factor for CLL through the acquisition of a single-point mutation enabling autonomous BCR signaling. Proceedings of the National Academy of Sciences of the United States of America 2020 (PMID 32047037)
